Capra sibirica: curated Gene Ontology annotations
Source: UniProt-GOA
Evidence codes: ISS sequence or structural similarity

mitochondrial inner membrane (cellular component, GO:0005743)
- MT-CYB (Cytochrome b): located in, ISS
